inorganic anion import across plasma membrane (GO:0098658)
Mus musculus, miEAA, GO Annotations indirect mature

microRNAs (18):
- mmu-miR-466m-3p
- mmu-miR-362-3p
- mmu-miR-703
- mmu-miR-758-3p
- mmu-miR-15a-5p
- mmu-miR-324-3p
- mmu-miR-362-5p
- mmu-miR-297a-5p
- mmu-miR-425-5p
- mmu-miR-664-3p
- mmu-miR-466i-3p
- mmu-miR-466o-3p
- mmu-miR-568
- mmu-miR-297c-5p
- mmu-miR-136-5p
- mmu-miR-297b-5p
- mmu-miR-466f-3p
- mmu-miR-329-3p
